# ZNF563 (zinc finger protein 563)

Organism: Homo sapiens
Source: ChEA3 tissue library, ovary
Content: genes co-expressed with the factor in samples of this tissue

Co-expressed genes (300):
RP11-2I17.1, FAM149B1P1, MOXD2P, DISC1, CDCP2, ARHGAP15, MINAR2, NMUR1, LPAR5, MUC22, TMEM138, RP11-434C1.6, RP11-440D17.2, AC004980.10, MISFA, NARS1P2, HOXB13, BRCC3P1, RP11-420O16.2, KCNS2, RP11-187E13.3, INCA1, LRRC36, CWF19L1, RP11-629F19.1,
RP11-334L9.1, FAAP24, HMGB3P11, RP11-381O7.3, RP11-346I3.2, TSPY5P, MAGEE2, RP11-430G17.1, IGHV1OR16-2, TNR, OR3B1P, CSAG2, HTR5BP, AC005040.3, PROX1, CTD-2299E8.1, RP11-346C16.1, MAGEB10, RP11-212D19.5, RAB6D, RP11-383G6.4, CCKAR, RP11-323K10.1, MTATP6P4, CYP4F8,
CTD-2315A10.2, OR7E35P, OR4A7P, RP11-216N21.1, RP11-504E21.1, MAPRE1P1, ASS1P5, NOTO, TTLL2, AC005307.3, NOX5, ACTG1P23, ADAM20P3, SLC44A3, RP11-758H6.1, RP6-127F18.2, THAP12P4, SSR1P2, RPSAP68, ACTL11P, RP11-210K20.6, IGHV3-75, RP11-391J13.1, H3P38, CTD-2593A12.3,
EI24P3, MLECP1, RP11-485B17.10, OR4A43P, HMGB1P17, RP11-487I5.4, MTHFD2P7, OR7E26P, RP11-400G3.3, DDX11L16, GALP, RP11-560B16.5, HNRNPKP1, OR3A3, BRD9P1, NECAP1P2, UPP2, SAP18P3, AL590763.5, DHRS7C, RP11-465I4.3, MBL3P, MIPEPP1, PEBP4, AP001425.14,
HSPB2-C11orf52, OR4D5, OR56A7P, ADAMTS7P4, RP11-345E19.2, IQUB, RP11-1167A19.6, TCEAL5, RNFT2, AC241377.1, RP11-794C22.2, RP11-25J3.2, RPL36AP48, RP3-406C18.2, CNPY1, RP11-737O24.3, DDX11L8, IGKV1D-42, CTC-490E21.13, RP11-608O8.2, CD300E, SEPTIN12, HNRNPLP1, XRCC6P2, RP4-701O16.5,
RP11-777B9.1, PLD5, FBXO48, CRX, RP11-1221G12.2, API5P1, LYPLA2P2, SLC35D4, RELCH, LRRC37A5P, CFAP65, RP11-350G24.2, AC007237.2, RP3-486D24.1, RP11-497J7.4, OR2A9P, HNRNPA1P28, SRRM4, TCERG1L, SMIM2, RP11-546B8.3, OR7A3P, AC006386.1, AC012005.1, RCBTB2P1,
RP11-1003J3.1, KRT18P54, DNAAF4, ZNF766, PRAMEF18, OPRPN, SLC60A2P1, RP1-13D10.2, TMEM74B, SPACA5, HMGB3P22, RP11-15G8.1, RGSL1, RPL26P19, RP11-318K12.1, BNIP3P41, DBIL5P2, SIGLECL1, ARHGAP23P1, CHRM1, RP11-314N2.2, RPS4XP14, RP11-529H20.3, NIPSNAP3B, OR2W5,
UGT3A1, ZNF566, KRT18P55, SHH, RPL3P8, SIGLEC9, SLC26A8, FTLP10, PGBD4P2, POLR2J2, ACTG1P4, TMEM105, POTEA, FOXN1, MOGAT3, UNGP3, PSPN, CHRM5, RP3-391O22.3, TUBE1, UTS2B, CH17-125A10.1, EIF4A2P5, RP11-123C21.2, ZNF788P,
MYL6P4, CH17-64J14.4, NAPSA, PPP1R42, AC074141.3, GOT2P2, RPL3L, SPATA4, HNRNPA1P40, SUCLA2P2, RP11-452D2.2, RPL12P6, CICP9, TRAV10, MICOS10-NBL1, KLRK1, TVP23C, KCNK6, SUMO2P1, OR1AB1P, SRRM5, NBPF22P, GDF5-AS1, GAPDHP24, CLEC1B,
PRR20A, PRR20B, PRR20D, PRR20E, RP11-277J24.1, WDR93, UGT1A11P, RP4-673D20.3, MTCO3P16, RP11-321E2.7, RP11-624D20.1, RP11-306I1.1, TMEM182, NHLH1, ASS1P4, AMD1P4, RP11-65N13.6, SLC10A2, SNX18P7, LRRC37A7P, ROPN1B, NME7, AKIP1, RP11-58E21.1, PPARGC1B,
PLEKHM3, AKR1B1P2, RP11-257K9.8, ARL2BPP3, RP11-147B8.4, MDGA2, CCDC90B, IFT38, FABP7, CDH9, TAC1, KRT16P1, CIROZ, GEMIN6, AC125238.3, ABC7-481722F1.1, GABRB3, RABL2B, LARP1BP2, PRAMEF1, PKD1L3, TRIM61, USP17L10, ZNF396, OR11Q1P,
RUNDC3A, ACP7, NAP1L6P, SHOX, MTCYBP11, GALT, ST13P11, BNIP3P20, RAD54L2, AL358113.1, RABEPKP1, PRR9, C16orf95, RP11-497J7.2, KLC4, RGS8, RNF223, GOT2P3, RP11-349A22.2, RCC2P5, SPMIP9, ETF1P2, DNM1P30, OR4K3, DMAC2L
